Transcription factor: EBF2 (EBF transcription factor 2)
Species: Homo sapiens
Database: ChEA3 tissue library, brain
Content: genes co-expressed with the factor in samples of this tissue

Co-expressed genes (300):
ACBD3 ST18 ZNF334 RP11-359P18.5 BOD1P2 AF228730.13 EYA2 EOMES SRGAP3 SEC14L1P1 ACTR3BP3 FBXW4P1 RP11-281H11.2 CTD-2530H12.5 SPICE1 RP11-151H2.1 BIN2P1 SSX3 GSTA8P EPGN DOK5 DEFB122 AC011816.1 RPL35AP31 TEX38
FNDC5 GK2 LCOR DCC IVNS1ABP EBF3 NEUROD4 DENND1B NEUROD1 NHLH1 SLC22A23 INSM1 NHLH2 RPL23AP58 ATP5PBP1 CELA2A ZNF548 MYT1 NREP SLC6A15 CNOT1 SPRR2E RP11-231P20.5 RBPJL RFX8
LHX1 RBBP6 KMT2C GALNT14 RP11-749H20.3 RP11-678G14.5 EIF4EP1 RP11-640N20.9 SLC68A2P PPP1R17 NCAPD2P1 TSPY14P TUBB3 RGMB TRDMT1 ELAVL4 GTF2IP5 BCL11A BCL11B TUBB RP11-454F8.2 AC090154.1 XKR7 AFDN ZFTA
THSD7B C7orf25 CBFA2T2 IGFBPL1 LGALS9C ANKAR MOSPD2 IGSF22 LRRC37A14P ASIC1 NTRK1 TCF4 TUBA1A NNAT CTD-2302A16.2 SEC13P1 GMIP AC093838.4 GPC2 PGAP1 TPRXL DISP3 PLXNA3 GPCPD1 GSE1
HIGD1A CHRNA3 SLC17A6 MN1 TCAM1P PHIP H4C16 ACLY CTNND1 VEPH1 GAS2 MAPK8 KCTD18 METTL21EP KLHL35 VEZF1 JAKMIP2 KRT8P43 FOXN4 ACTL11P ASGR2 EBF1 TIA1 CASP14 RP11-6L6.2
RAX2 GUSBP4 CHD7 EIF4G2 WDFY1 ZMIZ1 CHMP1B SNRK IGLVIVOR22-2 SOX11 CCDC60 CERK BRIX1 ETV3 LL0XNC01-116E7.4 RP1-128M12.3 ASB4 MFNG ZNF570 ALPK1 CRMP1 MSANTD3-TMEFF1 RP11-2J18.1 RP11-274B18.3 SLCO5A1
NFIA ROBO3 AK3P3 LHX9 AGO1 KAT6A ABT1P1 DLL4 CBLIF PCBP4 C5orf15 AFAP1 CPN2 GTSF1 LPAR2 RPS3AP9 TP53INP1 CHRFAM7A THSD7A H3-3B PDE7A NFIB ADAM21P1 HDAC2 RP13-210D15.9
AMOTL2 GP1BA G6PC1 STMN1 CREB1 PHF21B BACH2 AACSP1 DOCK11P1 MLLT11 NONO CTB-75G16.1 TOB1 ARID1A CEP170 RGR LCTL NKAIN1 EFNB2 TSC1 CBLB FOXG1 NEUROG2 UGT1A1 CELF1
CDON DBN1 AKAP13 KDM5B GRK7 VIPAS39 PELI2 XXBAC-BPG111L9.8 FAM90A12 HNRNPA3P11 VANGL2 PRDX2P3 LHX2 ZNF532 MIB1 ROBO1 GARIN4 SCML1 TMPRSS11B RP4-764D2.1 RP11-14I17.1 HNRNPA0 STRBP CPLX4 RP11-341D18.2
CD24 BCL2L2-PABPN1 CREB3L4 RPEP4 DACH1 CIMIP5 TRAPPC3L DLL3 EPB41 CCDC28A TGFBR1 ZSWIM6 TUBB2B ZNF33B NDUFAF4P2 IRF2BP2 TFAP2A CHRNA1 FRMD5 CWC27 USP37 KDM1A GPRIN3 ST8SIA2 H1-0
MTND5P2 CYTH2 ALOX15B PTGR2 XCR1 FNBP1L ZSCAN1 ZNF134 CRABP1 NEURL3 ARK2C SEMA5B RP11-170N16.1 ANKS1A MTF2 GLRX MTHFR FDFT1 DCHS1 SCRT2 SHKBP1 ABCG1 MAP6 PRR34 AC010642.2
MICAL1 DMRT3 H2BC5 VSX1 LRP8 EPHB2 EMX1 SULT1A3 SUSD6 MIER3 ARSDP1 SERTAD4 ELF2 CHODL SFPQ SUCNR1 TMEM169 RP11-42O15.2 TP53I11 ZFP64 EFNA2 SLCO4C1 DPYSL3 RPL36P19 PDE9A
